cyclin/CDK positive transcription elongation factor complex
Homo sapiens, Harmonizome dataset COMPARTMENTS Text-mining Protein Localization Evidence Scores 2025

Link: http://amigo.geneontology.org/amigo/term/GO:0008024
Set type: cellular component
Association: protein-cellular component associations from automated text-mining of biomedical literature
Measurement: association by text-mining

Genes (1000):
CDK9, CCNT1, BRD4, HEXIM1, CCNT2, RBM8A, LARP7, SUPT5H, AFF4, JAG2, CDK7, MEPCE, BRD2, BRD3, BRDT, HEXIM2, MLLT1, ELL, AFF1, ELL2, MLLT3, CCNK, SUPT4H1, NELFE, MYC,
CDK12, POLR2A, CDK13, EP300, DOT1L, KAT2B, CDK8, CCNH, H3-3B, H3-5, H3-7, H3C13, H3-4, SUPT6H, DEFB1, MED26, NSD3, TBP, HTATSF1, LSM2, TCEA2, KAT2A, POLR2M, TCEA3, TCEA1,
MLLT10, NUTM1, JMJD6, CD4, GTF2B, HDAC9, ELL3, AFF2, CCNL2, CDK2, SRSF2, HDAC1, NELFB, HOXA9, AFF3, DEFB4A, MYB, H4C7, RELA, H4C15, TP53, PSIP1, KMT2A, SSU72, MEIS1,
CCNC, KAT5, MCL1, ZNF346, SETD2, H2BC21, SETD1A, RPAP2, MLLT6, CDK19, SUV39H1, EZH2, TRIM28, RNF20, KDM1A, TRRAP, CDK1, CTDP1, SMARCA4, NFKB1, CDK6, FOS, MYCN, TAF1, YY1,
GAPDH, CREBBP, HSPA4, CCR5, EHMT2, HNMT, CTCF, BCL11B, GATA1, EAF1, CDK4, RTF1, SLCO6A1, TNF, SRSF1, CTR9, ACOT1, XRN2, SFRP4, MED12, ERCC3, PPM1G, WDR5, HDAC2, HDAC3,
CDC73, AIRE, BCL2, CCND1, TAF7, BANF1, ESR1, RPS5, MYCL, SUPT16H, RUNX1, MED23, MEN1, SOX2, H2AC19, H2AC20, LEO1, DDX56, CHD4, PPP1CA, AREG, MED13, PCF11, PRKDC, NANOG,
POU5F1, SNW1, INTS11, CXCR4, JUN, APOBEC3G, E2F1, AKT1, CDPF1, HNRNPC, IL2, SPI1, LGALS4, PARP1, HSP90AA1, CD8A, FOSL1, IWS1, HSP90AB1, NFKBIA, SAMHD1, HNRNPA1, SIRT1, PYCR1, CIITA,
HNRNPDL, ZMYND8, CD28, CRBN, FLT3, POLI, CHD1, MYOD1, MDM2, RBM7, STAT3, ITIH4, SETDB1, NSD2, CDK10, NPM1, DNMT1, IL6, MED14, NUCB1, CARM1, BICRA, CCNA2, PIK3CA, SETD7,
PRMT5, PPM1A, CTSK, CBX3, BRCA1, CTNNB1, NELFCD, DNMT3A, H2AZ1, BCL2L1, U2AF2, KLF4, MTOR, CCNA1, NCOR1, PIK3CG, H2BC5, CLSTN1, H2BC18, RBPJ, KAT6A, H2BC17, HBS1L, RBBP5, H2BC13,
PIK3CB, H2BC4, CBX5, HNRNPK, H2BC15, H2BC11, MBD4, NELFA, H2BC12, H2BK1, H2BC9, H2BC14, H2BW1, H2BW2, H2BC12L, H2BC3, H2BC26, H2BC1, KDM6A, IFNG, CXCL1, DHX9, BRD9, ELOA, CREB1,
ZNF639, TRIM24, H1-0, STAT5B, PPP1R10, STAT1, SSRP1, WDR82, RPS6KA5, ASH2L, TRIM33, POLR2C, STAT5A, ATM, KDM6B, SETX, TGFB1, DAND5, TCERG1, DDX5, XIAP, XPO1, NRDC, ABL1, DICER1,
UXT, IKZF1, SRSF3, RCOR1, EGR1, LOC102723407, HOXA10, TOP1, ETF1, INTS9, CHUK, IL1B, CD69, CDK11B, HMGA1, IL7, BCL2L11, SKIC8, CSTF2, NSUN3, PRMT1, CDKN2A, YEATS4, KMT2C, ANXA5,
MNAT1, CHEK1, PRMT6, ETS1, NFATC1, NSD1, ASH1L, PXDN, TRIM5, CPSF3, PXDNL, CXCL8, HIF1A, BRD1, TRIM22, IFNB1, IRF1, MAX, CBX8, BRD7, SUZ12, BCL6, TASP1, MED6, EGFR,
IRF4, CASP3, ERBB2, GREB1, ZNF592, HOXA7, HDAC8, RAD21, EWSR1, KDM4A, AURKB, HNRNPL, NONO, SMARCB1, MED17, PRDM1, NCBP1, MAPK3, EGF, HCFC1, SRC, UBE2A, CDK5, AFDN, BPTF,
TET2, FOXA1, PTEN, TRAF6, GTF2F1, INS, MDFI, RUVBL2, PLK1, FBXW7, BST2, BIN3, NR3C1, IRF3, RELB, HDAC6, FUS, ATAD2, MED8, FBF1, NIPBL, MED13L, SMARCA5, DYRK1A, IKBKB,
LEF1, BRAF, CDK3, ICE2, TAL1, CDKN1B, PRDM14, ALYREF, REL, SIN3A, SLBP, TRAT1, AURKA, TAF3, CCL2, E2F2, HNRNPU, MED18, NUP98, ICE1, PHGDH, TET1, MED7, DIABLO, TNFSF11,
ILF3, UBE2O, GATA2, CD274, RUNX2, INTS3, IKBKG, ZNF629, CD34, KAT7, ZNF501, ZNF763, ZNF44, CTCFL, KHDRBS1, ZNF436, NOP2, INTS6, POTEF, CPSF6, DNMT3B, TRDMT1, HDAC4, GATA3, ARID1A,
NCOA2, IL10, ZNF569, POLR2B, MED12L, DROSHA, BIRC5, KIT, LIN28A, GSK3B, KAT8, DDX3X, EGLN2, RNF40, TAF6, KDM5B, LARP1, MED15, SMARCA2, MORF4L1, ACP5, ZNF687, SIAH1, JAK2, KDM5A,
HNRNPR, GART, RRM1, SCAF8, DNAH8, BIRC2, SNRPA, STUB1, XRCC6, CEBPA, SMYD2, LMO2, PTPRC, SPOP, NSUN7, MAP2K1, TTF2, CCND2, INTS8, ZBTB17, CDKN3, CCNB1, DDX17, NRAS, IFNA1,
RPRD1A, NCBP2, LDB2, POLR2G, CDC37, GLYATL1, GTF2H1, MMP9, TOP2A, INTS1, SFPQ, EIF4E, AGO2, SMARCA1, SIRT7, PPM1B, TAF4, NFKB2, GTF2I, SMAD3, MED22, POLR2E, INTS5, RUVBL1, PPP1R8,
MED19, GATA4, NCOA3, HDAC11, POLR2D, CAMKMT, NXF1, METTL3, COMMD3-BMI1, TERT, CCND3, CPSF2, BTK, ATAD5, GFI1, DDX1, CCNL1, ELOA2, MATR3, CALM3, RPS6KA3, TP53BP1, SNAI1, CDKN2B, IL4,
LARP4B, SRRT, IL15, NSUN2, FOXO3, PJA2, EP400, EGR2, TAB2, CSF2, SKP1, SIRT6, CUL1, RNMT, KDM5C, DEAF1, EIF4A3, MAPK1, PAX5, DPY30, TLR4, SDHC, MYBL2, PCLAF, PHAX,
SETD1B, ITK, MMP11, DDB1, FOXM1, CXCL10, PCNA, YEATS2, TNPO3, EIF2AK2, INTS4, SRF, MED20, TBX21, LARP6, YBX1, CD38, PBRM1, CBX1, TCF7L1, ZNF10, SMC3, RIGI, USF1, KAT6B,
PAF1, BCR, TLR3, SART3, RBBP4, LIN28B, RMND5B, SRSF6, RPS6KA1, RB1, TCHP, ZNF532, HSPA1A, PIK3C3, RARA, LCK, RPS6KB1, BMP4, CALML6, CALML3, SNRNP70, RAD51, GAS7, RRM2, TAB1,
GTF2H4, SRSF7, CALML4, IRF8, CALML5, HSPA1B, FOXO1, KMT2E, CFLAR, GNL1, IL1A, HBZ, LAX1, POLR2H, BAZ2A, ZNF215, IDH1, PPARG, CDA, TLR7, EBF1, H2AX, TWIST1, CD44, TAF10,
RPS6KA4, PAAF1, MECP2, AGO1, ESRRB, IRF7, MED30, DGCR8, CTLA4, CHEK2, BAX, CDC25A, CPSF1, WNT5A, CDK11A, FZR1, RECQL5, NOTCH1, IKZF3, NF1, U2AF1, TAF12, INTS13, DKC1, JAK1,
ATP6V0D2, TNFRSF1A, FAM107B, CD19, ZC3H8, YTHDC1, TAF5, ELAVL1, JUND, INTS14, YAP1, LIF, XRCC5, ZMYND11, DDX6, PMAIP1, ALK, KDM4C, HNRNPH1, PIWIL4, HNRNPA2B1, JARID2, TAF2, RPRD1B, RNF2,
SIRT2, ZEB2, PML, CEBPB, PIAS1, WEE1, KDM2B, KMT2D, CDKN2C, KDM1B, BAZ1B, HDAC10, MED10, RBBP8, ZNF304, NSUN5, SMYD3, PTBP1, ACTL6A, SMAD2, CECR2, CAMK1D, TAB3, IGF1R, EED,
MAPK14, TFF1, RNGTT, MDFIC, MED16, MED4, BRCA2, BTRC, IDH2, IL7R, TAF11, PPIA, CDC6, E2F3, CALCR, MYCBP2, TAF9, ALKBH5, EHMT1, ETV6, IL3, KDM4B, FGFR2, PABPC1, CHD8,
KDM3A, PGR, OSCAR, FOXP3, PRH1, SRSF10, PRMT2, SOX17, PIWIL1, NOG, CDKN1C, SETD6, CDK16, CCL5, PAPOLA, BRPF3, MX2, PRH2, AICDA, DNAJC5, MYD88, ERCC2, GTF2F2, ATF3, CD209,
SYK, CBFB, WDR43, MEF2C, MATK, CASP8, CCL3, DDX46, FOSL2, IGF2BP3, MED27, SERPINA2, CD40LG, BBOX1, KDM8, UPF1, MED31, SNAI2, CD40, CDC27, BACH2, UBE2I, TAF8, BCDIN3D, TBK1,
EGLN1, CCNE1, DCAF1, H1-4, NFYA, CDK20, TRADD, APEX1, MLLT11, NHERF1, TRAF3, CRY1, TK2, NFKBIE, ADAR, IRAK1, KITLG, CYCS, PAPOLB, EGLN3, RNPS1, MNT, PAPOLG, THOC2, SYMPK,
METTL14, CDK18, FN1, ERVW-1, USP17L2, BATF, CUL5, LOX, ZNF326, SP140, PKM, GTF3C1, SP100, BIRC3, ITGAM, XPO6, FAM222A, BTAF1, EZH1, CSF1, CTBP1, KMT2B, ISG15, RBM23, GADD45B,
IKBKE, NSUN6, SETMAR, SHH, GGTLC1, EIF4A1, PPIE, CCR7, PSMA7, LDHA, SMAD4, ICAM1, MED11, CUL4B, SYNCRIP, PDGFRB, SRPK2, EXOSC10, MYOG, L3MBTL1, CDK15, RING1, HNRNPM, PRKACB, MXD1,
CCL4, ZUP1, SMARCC1, PLPP6, SMC1A, ELP3, EFTUD2, CA2, TOP2B, PBX3, SOX9, GLB1, PPP5C, TET3, CDC7, KDM2A, DAXX, HUWE1, TRIM66, HRAS, MDM4, FBXO3, RIPK1, PRKACG, ELOB,
CBX4, PBX1, EPAS1, XBP1, PRPF8, BCL3, CHD3, HNRNPF, SLTM, FOSB, CHD7, AGL, CLOCK, TP63, CHIA, TRIT1, PTPN11, CUL3, SUMO2, ANKRD11, MTREX, ZEB1, PHF8, INTS7, NFYB,
ZFPM1, CHKA, RUNX1T1, LARP4, NUP153, NFATC2, MRTFA, CT45A8, CDK14, SIAH2, SMARCE1, RBX1, MTA2, WTAP, RIOX2, SRSF4, SAP18, SIPA1, OR4D6, TXNDC9, TFPI, HPRT1, SRPK1, MXD4, ENPEP,
APOBEC3A_B, DDX39B, SUMO4, FOXC2, PDGFRA, EIF4EBP1, KMT5B, NPR1, TARDBP, HMGA2, PLK3, RUNX3, DCAF7, RPS6KB2, ATRX, CYLD, CFAP20, ID2, CSK, IFI16, CD80, HSPB1, UBP1, SUMO1, BMAL1,
CDC5L, TRIM17, ETS2, EIF4A2, NR0B1, CCL19, USP7, MED9, NXT1, E2F4, STAT2, SGF29, RMND5A, UHRF1, HSPB3, KHSRP, YTHDF2, GADD45A, CACNA2D4, CDK17, CDC34, KLF2, ZCCHC8, HSF1, TLR9,
LMNB1, EIF4G1, CSF1R, GTF2H2, DHODH, PRMT3, PRMT7, NAA15, EEF1A1, HELZ, IL2RG, HNRNPAB, PDCD1, TFAP4, ARID2, MX1, SMN2, BAZ2B, CUL4A, INTS12, TAAR9, PNN, HAMP, PADI2, GLI1
